# ZBED9 (SCAN domain containing 3)

Organism: Homo sapiens
Source: ChEA3 tissue library, other lower GI
Content: genes co-expressed with the factor in samples of this tissue

Co-expressed genes (300):
ATE1OSP, CEP164P1, LINC00674, CTD-2666L21.1, ULK4P2, ANKRD20A17P, PDXDC2P, TBC1D26, RP11-206L10.8, UCHL3, CTD-2313N18.7, RP11-480I12.9, DDN, FAM25BP, OR2U1P, RP13-210D15.4, RP11-368M16.7, METTL21EP, LMAN1L, SEPTIN14P19, FAM91A3P, RP11-111F5.5, AC144568.4, PPP1R2, AF213884.1,
ANKRD18CP, SLC44A3-AS1, RP11-262H14.11, SERPINA15P, RPL7P42, GPR146, PRPF18, RP11-529I21.2, ZNF705EP, SMURF2P1, GS1-124K5.8, RP11-702H23.2, RP11-72I2.1, PARP4P3, AC243587.1, HMGN2P5, BMS1P1, RP11-536C10.20, ZNF550, UBE2L4, AP005242.1, U82670.9, ANKRD18DP, MED28P7, ESRRAP2,
CYP4A26P, DEFB109D, NKAPP1, RP1-37E16.12, RNY4P13, DEFB109B, SUGT1P1, RBMY2BP, RP11-303G3.6, RNF2P1, CTC-295J13.3, NLRP3P1, RP3-511B24.5, DEFB109A, FADS2B, BP-2189O9.2, FAM25A, RP11-741G21.1, RP11-550I24.3, NIPA2P1, COCH, OOSP1, RP11-157L3.6, RP11-58C22.1, RP11-369J21.13,
RP4-803A2.2, GXYLT1P4, RP11-474N8.9, FAM238B, TMEM247, NBPF22P, RP11-84A14.6, TRGV1, RP11-128B16.5, RBMY2EP, PGBD4P3, RP3-465N24.5, BMS1P7, HMGN2P47, AP002884.2, CTD-2547E10.6, RP11-345F18.1, SPDYE18, COX7BP2, RP11-382B18.5, RP11-50E11.2, RP11-456N14.6, RP11-508N22.9, MRPL35P2, RP11-495P10.10,
OR5BK1P, PCBP2P1, CTC-312O10.2, RP11-586K12.13, IGHE, AC010547.9, PTPRQ, RP11-179A10.3, API5P2, RP11-611O2.3, RP11-403I13.9, IMPA1P1, MRPS6P2, VENTXP6, GLUD1P2, CCDC196, RP11-123K3.4, AP1B1P1, RP11-146D12.6, RP11-327I22.3, MT1CP, AC025263.3, RP5-1059H15.1, RP11-403I13.4, AL450992.6,
RP11-231C14.6, AC098826.5, PTP4A1P6, RP11-192I24.1, ANTXRLP1, MOXD2P, GPR79P, XX-FW81066F1.2, RP11-15B24.3, RP11-193F5.4, OR2A42, RP11-848G14.2, RP11-17M15.2, UOX, LINC03124, OR5BT1P, CH17-478G19.2, NBPF5P, KRT18P34, PKD1L3, PFN1P10, ATXN3L, BP-2171C21.2, PFN1P3, RP11-141C7.5,
SLC25A24P1, OR8B1P, GS1-600G8.4, RBMY2TP, LY6L, BMS1P3, AC096579.13, CEACAM20, BCORP1, RP11-343C2.9, AP003419.11, IL36RN, ENPP7P3, RP5-937E21.8, IDI2, RP11-27I1.4, TRBV27, CCDC179, RP11-23J9.6, AKR1C8, RP11-96L14.7, H3P4, PARGP1, PDZK1P1, FBP2,
PPP1R2P1, OR5BA1P, RPL7P60, SPTLC1P1, ADAM20P1, UBE2L2, HCG27, RP11-643G16.4, TRGV3, CPLX3, HMGN2P28, RP11-440I14.4, ENPP7P7, RP11-23J9.3, ABCB1, TSLP, OFD1P6Y, RP11-834C11.7, RP11-553K23.2, OR10Y1P, CTD-2649C14.1, GCSHP3, SCAMP1, NBPF6, PRIM2,
HSFY2, AC027682.1, RP11-481L19.3, AC023908.1, FER1L5, ZBTB45P1, CTXN2, ZP3RP, AC007875.2, RP11-727A23.1, KCNJ10, RP11-91K8.4, MRPL35P3, AC092835.2, CDRT15, C1QTNF9, AC007228.8, SLC22A4, AC007272.3, LRRC77P, CR848007.2, NUDT7, GOLGA8M, SNX18P26, FAM238A,
NR2E3, ANTXRL, NME2P1, GTF2IP12, RP11-481L19.2, CYP4F23P, ACSM5P1, CTC-459F4.6, MRPS31P5, RP11-69H7.2, PTMAP4, SMIM35, RP11-236F9.2, RP1-274L7.4, UBXN8, AC010642.2, PFN1P9, RP11-690I21.3, KRT89P, TRBV11-1, ALPP, FAM74A3, PPP1R2P6, CTD-2285G11.1, RPS21P4,
FBXW10B, RP11-472I20.5, BMS1P2, FAM187B2P, TEX12, CD99P1, RP11-1223D19.2, RPSAP41, RP11-131M6.1, TTC4P1, XKR7, PPP2R2D, RP11-294C11.1, MYOT, RP3-370M22.8, ST3GAL1P1, AC130709.1, RP11-756A22.7, RP11-40F6.1, HNRNPA1P62, NBPF4, NBPF7P, PLGLB2, RP11-83J16.3, RP11-12A20.11,
RP11-64D22.5, KIZ, PAGE5, TRGV4, C5orf67, HCG22, BTNL10P, AC016582.2, ENPP7P2, EAF1, TRGV5, PARG, MYH1, RP11-12A20.13, RP11-955H22.2, ENPP7P4, ACSM4, GPR61, RP1-172N19.1, FMO2, ZNRF2P2, HMGN2P20, RP11-885B4.2, BMS1P21, OR51F4P
